# mitochondrial prohibitin complex

Organism: Sus scrofa
Source: Gene Ontology annotations
Aspect: cellular component
Evidence codes: IEA electronic annotation

A complex composed of two proteins, prohibitin 1 and prohibitin 2 (PHB1/PHB-1 and PHB2/PHB-2) that is highly conserved amongst eukaryotes and associated with the inner mitochondrial membrane. The mitochondrial prohibitin complex is a macromolecular supercomplex composed of repeating heterodimeric subunits of PHB1 and PHB2. The mitochondrial prohibitin complex plays a role in a number of biological processes, including mitochondrial biogenesis and function, development, replicative senescence, and cell death.

Genes annotated directly (1):
- PHB1 (prohibitin 1): part of, IEA

Identifier: GO:0035632
Synonyms: mitochondrial inner membrane prohibitin complex
Parent terms: is a inner mitochondrial membrane protein complex
